Clavispora lusitaniae ATCC 42720: curated Gene Ontology annotations
Source: UniProt-GOA
Evidence codes: IDA direct assay; IPI physical interaction; ISS sequence or structural similarity

cell-cell self recognition (biological process, GO:0097656)
- FLO11 (Flocculation protein FLO11): involved in, IDA PMID:32286952

homotypic cell-cell adhesion (biological process, GO:0034109)
- FLO11: involved in, IDA PMID:32286952

protein binding (molecular function, GO:0005515)
- FLO11: enables, IPI with UniProtKB:C4XZ24 (part of cell-cell self recognition) PMID:32286952

signal peptidase activity (molecular function, GO:0009003)
- SEC11 (Signal peptidase complex catalytic subunit SEC11): enables, ISS

cytoplasm (cellular component, GO:0005737)
- DEF1 (RNA polymerase II degradation factor 1): located in, ISS
- TDA2 (Topoisomerase I damage affected protein 2): located in, ISS

endoplasmic reticulum membrane (cellular component, GO:0005789)
- SEC11: located in, ISS

mitochondrion (cellular component, GO:0005739)
- CCM1 (Mitochondrial 15S rRNA processing factor CCM1): located in, ISS

nucleus (cellular component, GO:0005634)
- DEF1: located in, ISS

vacuolar membrane (cellular component, GO:0005774)
- CLUG_04860 (Vacuolar membrane protease): located in, ISS
